Organism: Homo sapiens
Source: miEAA, miRTarBase mature

microRNAs (62):
- hsa-let-7b-5p
- hsa-miR-1-3p
- hsa-miR-101-3p
- hsa-miR-1227-3p
- hsa-miR-1247-3p
- hsa-miR-128-3p
- hsa-miR-144-3p
- hsa-miR-154-5p
- hsa-miR-155-5p
- hsa-miR-1827
- hsa-miR-1910-3p
- hsa-miR-196a-5p
- hsa-miR-196b-5p
- hsa-miR-216a-3p
- hsa-miR-27a-3p
- hsa-miR-27b-3p
- hsa-miR-320a-3p
- hsa-miR-3612
- hsa-miR-3613-5p
- hsa-miR-3665
- hsa-miR-3681-3p
- hsa-miR-3929
- hsa-miR-4252
- hsa-miR-4327
- hsa-miR-4478
- hsa-miR-4511
- hsa-miR-4537
- hsa-miR-455-3p
- hsa-miR-4643
- hsa-miR-4649-3p
- hsa-miR-466
- hsa-miR-4668-5p
- hsa-miR-4698
- hsa-miR-4722-5p
- hsa-miR-4789-3p
- hsa-miR-4789-5p
- hsa-miR-485-5p
- hsa-miR-548ac
- hsa-miR-548as-3p
- hsa-miR-548b-3p
- hsa-miR-548bb-3p
- hsa-miR-548d-3p
- hsa-miR-548h-3p
- hsa-miR-548z
- hsa-miR-5690
- hsa-miR-5692a
- hsa-miR-624-3p
- hsa-miR-6499-3p
- hsa-miR-650
- hsa-miR-6511a-5p
- hsa-miR-6516-5p
- hsa-miR-657
- hsa-miR-665
- hsa-miR-6808-5p
- hsa-miR-6835-3p
- hsa-miR-6884-5p
- hsa-miR-6893-5p
- hsa-miR-7160-5p
- hsa-miR-8063
- hsa-miR-8485
- hsa-miR-890
- hsa-miR-940

microRNA set: MMS22L
